# female meiosis I

Organism: Sus scrofa
Source: Gene Ontology annotations
Aspect: biological process
Evidence codes: IBA biological aspect of ancestor; IEA electronic annotation

The cell cycle process in which the first meiotic division occurs in the female germline.

Genes annotated directly (4):
- MEIOB (meiosis specific with OB-fold): involved in, IEA
- DMC1 (DNA meiotic recombinase 1): involved in, IEA
- MEIOC (meiosis specific with coiled-coil domain): involved in, IBA; IEA
- HSF2BP (heat shock transcription factor 2 binding protein): involved in, IEA

Further genes annotated to more specific terms (1):
NDC80

Identifier: GO:0007144
Synonyms: female meiosis I nuclear division
Parent terms: is a meiosis I; is a female meiotic nuclear division
Child terms with annotated genes: spindle assembly involved in female meiosis I (1)
